Relations of Saccharomyces cerevisiae AFG3 in curated interaction databases, through Pathway Commons

AFG3 interacts with CCR4 (BioGRID) [PMID 29158339]; CCT8 (IntAct) [PMID 19536198]; HMG1 (IntAct) [PMID 16429126]; HMG2 (IntAct) [PMID 16429126]; MRPL32 (IntAct/BioGRID) [PMID 16239145, 21610694]; PHB2 (IntAct/BioGRID) [PMID 16239145, 16429126]; UGP1 (IntAct) [PMID 11805837]; UTP4 (IntAct) [PMID 16429126].